Relations of Homo sapiens XPNPEP1 in curated interaction databases, through Pathway Commons

XPNPEP1 interacts with ADSL (BioGRID) [PMID 22863883]; AGR2 (BioGRID) [PMID 30575818]; ALDH1B1 (BioGRID) [PMID 26344197]; ANXA6 (BioGRID) [PMID 35831314]; API5 (BioGRID) [PMID 22863883]; ASB6 (BioGRID) [PMID 22863883]; ASNS (BioGRID) [PMID 26344197]; ATP6V1A (BioGRID) [PMID 26344197]; ATP6V1D (BioGRID) [PMID 22939629, 26344197]; ATP6V1E1 (BioGRID) [PMID 22939629]; BAG3 (BioGRID) [PMID 23824909]; CCNF (BioGRID) [PMID 36114006]; CD6 (BioGRID) [PMID 33961781]; CIAPIN1 (BioGRID) [PMID 26344197]; CSE1L (BioGRID) [PMID 26344197]; CSRP3 (BioGRID) [PMID 33961781]; CUL4A (BioGRID) [PMID 32235678]; DARS1 (BioGRID) [PMID 22939629, 26344197]; DCTPP1 (BioGRID) [PMID 22863883]; DDIT4L (IntAct) [PMID 32296183]; DISC1 (IntAct/BioGRID) [PMID 17043677, 31413325]; DMGDH (BioGRID) [PMID 26344197]; DUSP26 (BioGRID) [PMID 27432908]; EHD1 (BioGRID) [PMID 22863883]; ELOC (BioGRID) [PMID 26344197].
XPNPEP1 interacts with EZR (BioGRID) [PMID 22863883]; FARP1 (HPRD) [PMID 16169070]; FGB (BioGRID) [PMID 33961781]; FH (BioGRID) [PMID 22863883]; FKBP9 (BioGRID) [PMID 22863883]; GARS1 (BioGRID) [PMID 26344197]; GDE1 (BioGRID) [PMID 33961781]; GNPDA1 (BioGRID) [PMID 22863883]; GORASP2 (IntAct/BioGRID) [PMID 32296183]; GSK3B (IntAct/BioGRID) [PMID 21900206]; GTF3C4 (BioGRID) [PMID 22939629]; GUCD1 (BioGRID) [PMID 33961781]; H2AZ2 (BioGRID) [PMID 22863883]; HBG2 (IntAct/BioGRID) [PMID 32296183]; HEXA (BioGRID) [PMID 22863883]; HMGCS1 (BioGRID) [PMID 26344197]; HOXC12 (BioGRID) [PMID 33961781]; HSPA8 (BioGRID) [PMID 32687490]; IRGQ (BioGRID) [PMID 26344197]; KARS1 (BioGRID) [PMID 26344197]; LMNA (BioGRID) [PMID 32344865]; LRRK2 (IntAct) [PMID 31046837]; MAPK9 (IntAct/BioGRID/HPRD) [PMID 16169070]; MAPT (IntAct) [PMID 35063084]; MARS1 (BioGRID) [PMID 26344197].
XPNPEP1 interacts with MOV10 (BioGRID) [PMID 22658674]; MTHFD1 (BioGRID) [PMID 26344197]; MTHFD1L (BioGRID) [PMID 26344197]; MTMR2 (BioGRID) [PMID 22863883]; MYG1 (BioGRID) [PMID 26344197]; MYLK (IntAct/BioGRID) [PMID 32707033]; NAGK (BioGRID) [PMID 26344197]; NOL3 (BioGRID) [PMID 22863883]; NTRK1 (BioGRID) [PMID 25921289]; NUBP1 (BioGRID) [PMID 22863883]; NUCB1 (BioGRID) [PMID 22863883]; NUDT3 (IntAct/BioGRID) [PMID 21900206]; NUTF2 (BioGRID) [PMID 26344197]; NXF1 (BioGRID) [PMID 22658674]; PCNA (BioGRID) [PMID 22863883]; PDE12 (BioGRID) [PMID 22863883]; PHF20L1 (BioGRID) [PMID 33961781]; PLAA (BioGRID) [PMID 26344197]; POLA2 (IntAct/BioGRID) [PMID 16169070]; PRKN (BioGRID) [PMID 35509820]; PRNP (IntAct/BioGRID) [PMID 29791485]; PSMD9 (BioGRID) [PMID 22863883]; PUF60 (BioGRID) [PMID 26344197]; PYGB (BioGRID) [PMID 22863883]; RAB30 (IntAct/BioGRID) [PMID 28514442, 33961781].
XPNPEP1 interacts with RAD23B (BioGRID) [PMID 22863883]; RBPJ (BioGRID) [PMID 35831314]; RHOA (IntAct/BioGRID) [PMID 33961781, 34591642]; RHOH (IntAct/BioGRID) [PMID 32296183]; RINT1 (IntAct/HPRD) [PMID 16169070]; RNF20 (BioGRID) [PMID 26344197]; RNF40 (BioGRID) [PMID 26344197]; RPL35A (BioGRID) [PMID 33961781]; SDC1 (BioGRID) [PMID 33961781]; SPIN2B (IntAct/BioGRID) [PMID 26186194, 28514442, 33961781]; STK39 (BioGRID) [PMID 22863883]; STXBP6 (BioGRID) [PMID 33961781]; SUMO2 (BioGRID) [PMID 32786267]; TARDBP (BioGRID) [PMID 26344197]; TBCB (BioGRID) [PMID 26344197]; TIPRL (BioGRID) [PMID 22939629, 26344197]; TRIM25 (BioGRID) [PMID 29117863]; TRIM67 (BioGRID) [PMID 36215168]; TWF1 (BioGRID) [PMID 22939629]; UBA1 (BioGRID) [PMID 22863883]; UBA6 (BioGRID) [PMID 22863883]; UBC (BioGRID) [PMID 23314748]; UBE2D3 (IntAct/BioGRID) [PMID 21900206]; UCHL5 (BioGRID) [PMID 26344197]; UQCRFS1 (BioGRID) [PMID 26344197].
XPNPEP1 interacts with VBP1 (BioGRID) [PMID 26344197]; VTA1 (BioGRID) [PMID 22939629, 26344197]; VWC2L (BioGRID) [PMID 33961781]; WARS1 (BioGRID) [PMID 22863883]; WDR4 (IntAct/BioGRID) [PMID 28514442, 33961781].